Relations of Homo sapiens NKIRAS1 in MSigDB transcription factor motif sets, through Pathway Commons

NKIRAS1 has its expression controlled by MAZ.